# TG(24:1(15Z)/14:0/22:4(7Z,10Z,13Z,16Z))

Organism: Homo sapiens
Source: Harmonizome dataset HMDB Metabolites of Enzymes
Set type: metabolite
Association: protein-metabolite associations by manual literature curation
Measurement: association by literature curation

Genes (34):
- APOB (apolipoprotein B)
- PNLIP (pancreatic lipase)
- MOGAT1 (monoacylglycerol O-acyltransferase 1)
- LIPE (lipase E, hormone sensitive type)
- PNLIPRP2 (pancreatic lipase related protein 2 (gene/pseudogene))
- LPL (lipoprotein lipase)
- LIPA (lipase A, lysosomal acid type)
- CES1 (carboxylesterase 1)
- CPT1B (carnitine palmitoyltransferase 1B)
- CD36 (CD36 molecule (CD36 blood group))
- PNLIPRP1 (pancreatic lipase related protein 1)
- PLB1 (phospholipase B1)
- PNPLA4 (patatin like domain 4, phospholipase and triacylglycerol lipase)
- PNPLA3 (patatin like domain 3, 1-acylglycerol-3-phosphate O-acyltransferase)
- CETP (cholesteryl ester transfer protein)
- CPT2 (carnitine palmitoyltransferase 2)
- MGLL (monoglyceride lipase)
- DGAT2 (diacylglycerol O-acyltransferase 2)
- CPT1A (carnitine palmitoyltransferase 1A)
- APOA5 (apolipoprotein A5)
- SLC27A1 (solute carrier family 27 member 1)
- LIPC (lipase C, hepatic type)
- APOE (apolipoprotein E)
- MOGAT3 (monoacylglycerol O-acyltransferase 3)
- CEL (carboxyl ester lipase)
- P4HB (prolyl 4-hydroxylase subunit beta)
- APOA4 (apolipoprotein A4)
- LIPF (lipase F, gastric type)
- MTTP (microsomal triglyceride transfer protein)
- DGAT1 (diacylglycerol O-acyltransferase 1)
- APOC3 (apolipoprotein C3)
- MOGAT2 (monoacylglycerol O-acyltransferase 2)
- LIPG (lipase G, endothelial type)
- APOA1 (apolipoprotein A1)

Link: http://www.hmdb.ca/metabolites/HMDB51924
